PD091303
Homo sapiens, Probes & Drugs

Targets (4):
- OPRD1 (opioid receptor delta 1): cellular pActivity 4.34
- OPRK1 (opioid receptor kappa 1): cellular pActivity 6.16
- OPRL1 (opioid related nociceptin receptor 1): cellular pActivity 6.69
- OPRM1 (opioid receptor mu 1): cellular pActivity 4.2
